Relations of Homo sapiens C1RL-AS1 in curated interaction databases, through Pathway Commons

C1RL-AS1 interacts with VIRMA (BioGRID) [PMID 29507755].